# neurodevelopmental disorder with congenital cardiac defects and variable renal and ocular abnormalities

Organism: Rattus norvegicus
Source: Alliance of Genome Resources disease annotations
Evidence codes: IEA electronic annotation

A autosomal dominant intellectual developmental disorder characterized by global developmental delay with hypotonia, mildly delayed walking and speech acquisition, impaired intellectual development ranging from learning difficulties to severe cognitive impairment, behavioral abnormalities or autistic features, and congenital heart defects that has material basis in heterozygous mutation in the KDM2B gene on chromosome 12q24.

Associated genes (1):
- Kdm2b (lysine demethylase 2B): implicated via orthology, IEA based on KDM2B (Hsa)

Identifier: DOID:0070694
Synonyms: NEDCRO
Parent terms: is a autosomal dominant intellectual developmental disorder
